Organism: Homo sapiens
Source: miEAA, NPInter mature

microRNAs (40):
- hsa-miR-1202
- hsa-miR-122b-5p
- hsa-miR-144-3p
- hsa-miR-188-3p
- hsa-miR-199a-5p
- hsa-miR-199b-5p
- hsa-miR-211-3p
- hsa-miR-221-3p
- hsa-miR-2355-3p
- hsa-miR-29b-2-5p
- hsa-miR-31-5p
- hsa-miR-3129-5p
- hsa-miR-323a-3p
- hsa-miR-3613-3p
- hsa-miR-3620-5p
- hsa-miR-3660
- hsa-miR-3692-3p
- hsa-miR-378b
- hsa-miR-378c
- hsa-miR-379-3p
- hsa-miR-3909
- hsa-miR-3943
- hsa-miR-4448
- hsa-miR-4644
- hsa-miR-4677-3p
- hsa-miR-4698
- hsa-miR-488-3p
- hsa-miR-5001-3p
- hsa-miR-513b-5p
- hsa-miR-5197-3p
- hsa-miR-520a-5p
- hsa-miR-520f-3p
- hsa-miR-5584-5p
- hsa-miR-5585-3p
- hsa-miR-5682
- hsa-miR-582-3p
- hsa-miR-6074
- hsa-miR-647
- hsa-miR-6511a-3p
- hsa-miR-759

microRNA set: RP5-1186N24.3
